Phenotype: increased pyridoxine:NADP 4-dehydrogenase activity
Species: Schizosaccharomyces pombe
Database: PomBase single-locus phenotype annotations
Description: A molecular function phenotype in which the observed rate of pyridoxine:NADP 4-dehydrogenase activity is increased.
Identifier: FYPO:0004147
Parent terms: is a increased catalytic activity; is a abnormal pyridoxine:NADP 4-dehydrogenase activity

Genes whose perturbation gives this phenotype (1):
- plr1 (pyridoxal reductase Plr1): plr1+ (wild_type, Overexpression, Enzyme assay data) PMID:15047724
